Set: PMC10120965-pwac038 Suppl Supplementary Table s4.xlsx-siFOXP1-2 Vs siNC-Differentially Expressed Genes DEGs In hCMs Upon Silence Of FOXP1 FOXP1
Species: Homo sapiens
Database: Enrichr library Rummagene transcription factors
Study: PMC10120965
Set type: gene sets mined from supplementary tables of open-access papers
Resource: https://rummagene.com/

Genes (945):
A2M, AARS1, ABCA12, ABCA5, ABCB10, ABCC4, ABCC9, ABHD13, ABHD17C, ABITRAM, ACE2, ACOT11, ACOT7, ACTC1, ACTR3B, ADAM15, ADAMTS15, ADAMTS16, ADAMTS5, ADAMTS6, ADAMTS9, ADAMTSL2, ADAMTSL4, ADGRD1, ADGRL3,
ADGRV1, ADM, ADM2, ADRB3, AFAP1L2, AGO2, AHNAK2, AIF1L, AKAP5, AKR1C1, AKR1C2, AKR1C3, AKR1C4, ALDH1L2, ALDH2, ALS2CL, AMIGO2, AMPH, ANAPC16, ANGPT1, ANKMY1, ANKRD1, ANKRD29, ANKRD46, ANLN,
ANO8, ANXA4, APBA1, APC, AQP1, AREG, ARHGAP11A, ARHGAP24, ARHGAP25, ARHGAP4, ARHGAP45, ARHGAP6, ARHGEF10, ARHGEF6, ARID3A, ARL2BP, ARL4C, ARMCX3, ARPC5, ARRDC4, ART3, ART4, ART5, ASNS, ASPG,
ASPM, ASPN, ATE1, ATF1, ATF3, ATF4, ATF6, ATP1A3, ATP1B2, ATP6AP1, ATP6V0D1, ATRNL1, AURKA, AVL9, B2M, B3GNT7, B4GALT1, B4GAT1, BAHD1, BBC3, BCAS3, BCHE, BCL2L1, BCL2L11, BCL7A,
BEX1, BEX2, BICD2, BLM, BMP2, BMP2K, BMX, BRCA2, BRINP3, BTG1, BUB1, C1GALT1, C1R, C1S, C3, CACNA1H, CACNA2D1, CACUL1, CADM1, CADPS, CADPS2, CALB2, CALD1, CALN1, CAPN2,
CAPN8, CARS1, CASP6, CASP9, CASQ2, CBLB, CBS, CCDC68, CCDC85A, CCL2, CCL21, CCNA2, CCNB1, CCNB2, CCND2, CCSAP, CD109, CD164, CD36, CD46, CDC20, CDC25A, CDC25B, CDC42EP5, CDC42SE2,
CDCA3, CDCA8, CDH8, CDIN1, CDK1, CDK14, CDR2L, CEBPD, CEL, CEND1, CENPE, CENPF, CEP55, CEP83, CEP85L, CFH, CFHR3, CFHR4, CHAC1, CHCHD10, CHN1, CHODL, CHRDL1, CHRM3, CHRNB1,
CHST11, CHST14, CIPC, CISD2, CIT, CKAP2, CKB, CKS2, CLGN, CLIC5, CLU, CMTM5, CMYA5, CNOT6, CNTN1, CNTN5, COBLL1, COL14A1, COL19A1, COL27A1, COL4A5, COL4A6, COLEC10, COLQ, COPS5,
COQ7, COQ8A, CORO6, CPA4, CPE, CPEB2, CPPED1, CPT1C, CRADD, CRHBP, CRISPLD2, CRYAB, CRYBG3, CRYM, CSGALNACT1, CSNK1G1, CTBS, CTNNBIP1, CTNND2, CTSL, CTSO, CTSV, CUX2, CXADR, CXCL1,
CXCL12, CXCL2, CXCL3, CXCL5, CXCL6, CYB5D2, CYLD, CYP1B1, DAGLB, DCAF11, DCAF6, DENND10, DENND10P1, DENND3, DENND4B, DENND5B, DEPDC1, DEPDC1B, DGKH, DHRS9, DLG2, DLGAP5, DMKN, DNAAF9, DNAI3,
DOCK4, DOK7, DPCD, DRP2, DTX4, DUSP10, DYNC1I1, DYNLT3, ECI1, ECT2, EDA, EDNRB, EEF1A2, EFCAB14, EFHD1, EFL1, EFR3A, EGF, EGFR, EHD3, EID2, EIF1AX, EIF1AY, EIF3C, EIF3CL,
ELAVL2, ELFN1, ELMO1, ELOVL2, EMCN, ENC1, ENPEP, ENSA, EPAS1, EPCAM, EPHA3, EPHA5, EPHA7, EPHB3, ERAP1, ERBB4, ESPL1, ESRRG, ESYT3, ETFRF1, EXTL1, EXTL3, F2RL1, F3, FABP3,
FAM110D, FAM13C, FAM169A, FAM174B, FAM234B, FAM241A, FAS, FBXO28, FBXO33, FDXR, FGF1, FGF18, FGF7, FKRP, FOXM1, FOXP1, FOXP2, FOXP4, FREM1, FREM2, FRMPD2, FRMPD2B, FRZB, FUCA2, FZD1,
FZD7, G3BP2, GALC, GALE, GALNT13, GALNT17, GANAB, GAREM1, GARS1, GAS2L3, GASK1B, GATM, GBE1, GCC2, GCK, GDF15, GFOD1, GFRA3, GFY, GGT7, GINS1, GIPR, GLDN, GNB4, GNPDA1,
GPAT3, GPC3, GPC6, GPD1L, GPR137C, GPR153, GPR173, GPR22, GPR27, GPRIN3, GRAMD2B, GRB10, GRIA4, GRID1, GSG1, GSKIP, GTSE1, GYPC, H2AC4, H2AC8, H3-3A, H3-5, HABP4, HACD2, HAGHL,
HAS2, HAUS6, HEATR3, HECTD3, HERPUD2, HMCN1, HRK, HS2ST1, HS6ST2, HSD17B12, HSDL2, HSPG2, IARS2, ICAM1, ID2, IER2, IGF1, IGF2, IGSF9, IL4R, IMPDH1, INHBA, INKA2, INPP5D, INTU,
IQGAP3, IRF6, ITFG1, ITGA2, ITGAV, ITGB1BP2, ITGB3, ITM2A, ITM2B, ITM2C, ITPKB, ITPRIPL2, JAG2, JDP2, JPH1, KBTBD11, KCNA5, KCNC3, KCNIP4, KCNJ2, KCNJ3, KCNJ8, KCNK3, KCNK6, KCNMA1,
KCNQ3, KCNQ5, KDELR3, KDR, KHDRBS3, KIAA1671, KIAA1958, KIF11, KIF14, KIF18A, KIF18B, KIF23, KIF2C, KITLG, KLHL13, KLHL27, KLHL28, KLHL4, KLHL6, KNL1, KPNA2, L3MBTL4, LAMA4, LAMB3, LAMC2,
LANCL1, LANCL2, LAPTM4B, LARS2, LCN9, LDB3, LEFTY2, LHFPL2, LIN7C, LIX1, LMNB1, LRRC17, LRRC4, LRRC4C, LRRC75A, LRRK2, LRRN1, LRRN3, LRRTM4, LSM1, LSM11, MAD2L1, MAFB, MAGT1, MALT1,
MAMDC4, MAP4K4, MAP6, MAPK1IP1L, MARK1, MARS1, MAST1, MDGA1, MDK, MED12L, MED25, MEF2C, MESD, MEX3D, MFAP4, MFN2, MGAT4A, MGAT4C, MGME1, MICAL1, MICOS13, MID1, MIIP, MIMS2, MKI67,
MLF1, MMP10, MOXD1, MPZL3, MRFAP1, MRFAP1L1, MRS2, MSMO1, MSS51, MTF1, MTFR1L, MTHFD2, MTURN, MTX3, MUC19, MYH11, MYH7, MYH7B, MYL3, MYL7, MYLIP, MYLK, MYLK3, MYO1D, MYOCD,
MYOZ1, MYOZ3, MYPN, MYRF, N4BP2, NAB1, NAV1, NAV2, NAV3, NCAPG, NCEH1, NDC80, NDNF, NDUFB5, NECTIN1, NEFM, NEURL1B, NFKBIA, NFXL1, NGFR, NIPAL3, NIPAL4, NLK, NOL3, NOLC1,
NOP9, NOX1, NPNT, NPY1R, NR3C1, NRAP, NRP2, NRXN1, NT5DC3, NT5M, NTRK3, NUCKS1, NUDCD3, NUF2, NUP210, NUPR1, NUSAP1, OAF, ODAM, OGDHL, OGFR, OIT3, OLR1, OPHN1, OPRL1,
OSBPL10, OTUD3, OTUD4, OXTR, P2RY1, PABPC4L, PAK3, PAK4, PANK1, PAPPA2, PBK, PCDH1, PCDH18, PCDH19, PCDH9, PCDHB14, PCDHGC3, PCGF5, PCK2, PCNX3, PCOLCE, PCSK5, PCSK9, PDE1A, PDE3A,
PDE5A, PDE7B, PDGFD, PEF1, PEG10, PERP, PEX10, PGBD5, PGF, PGM5, PHF10, PHF19, PHGDH, PHLDB2, PHYKPL, PI15, PI4K2B, PIK3AP1, PIK3CA, PIK3R3, PIP5K1C, PIR, PITPNM3, PITX2, PKDCC,
PKHD1L1, PKIA, PKIB, PLA2G12A, PLCB1, PLCB4, PLCL2, PLD3, PLEKHG5, PLEKHM3, PLK1, PLPP1, PLPP3, PLPP7, PLSCR5, PLXND1, PM20D2, PNKD, PODN, POLE3, POLQ, PPA1, PPARGC1B, PPAT, PPFIA2,
PPIF, PPIL4, PPIP5K2, PPM1H, PPP1R1C, PRC1, PRDX4, PRMT6, PRPF4, PRR11, PSAT1, PSD3, PSPH, PSRC1, PTCHD4, PTGER4, PTPRK, PTX3, PXK, PYGM, QSER1, QSOX1, R3HCC1, RAB15, RAB29,
RAB3B, RAB3C, RAB3IP, RAB5A, RAB6B, RAB9B, RAI14, RALBP1, RAMP1, RAP2C, RAPH1, RASD1, RASEF, RASGRP3, RASSF3, RAVER2, RBFOX1, RBM38, RBPMS2, RCAN2, REC8, RECK, REEP3, RELB, RELN,
REPS2, RFK, RFTN1, RGS2, RHPN2, RHPN2P1, RILP, RMDN1, RMDN2, RMND5A, RNF103, RNLS, RORB, RPA2, RPRD2, RPS26, RPS26P11, RPS6KA2, RSPH3, RSPO3, RTCA, RTKN2, RUNDC1, RXRG, SACK1D,
SAMTOR, SAT1, SCG2, SCML2, SCN1B, SEC14L5, SEC61A2, SECISBP2L, SELENOP, SEMA3A, SEMA3C, SEMA3D, SEMA3E, SEMA4C, SEMA6A, SEMA6D, SERBP1, SERPINI1, SESN2, SETD1B, SFXN4, SGTB, SH3BGRL2, SH3GL1, SH3KBP1,
SHANK1, SHCBP1, SHD, SHISA2, SHMT2, SHROOM4, SIK2, SLC12A2, SLC15A2, SLC16A1, SLC16A14, SLC1A3, SLC1A4, SLC1A5, SLC20A1, SLC22A17, SLC26A2, SLC26A9, SLC27A6, SLC2A12, SLC2A2, SLC2A4, SLC30A1, SLC33A1, SLC35F1,
SLC35F6, SLC3A2, SLC5A1, SLC5A12, SLC5A6, SLC67A2, SLC6A1, SLC6A2, SLC6A4, SLC6A9, SLC7A11, SLC7A2, SLC7A5, SLC7A8, SLCO1A2, SLCO5A1, SLIT2, SMCO4, SMYD3, SNRNP25, SNX7, SOAT1, SOBP, SORCS1, SOX4,
SOX6, SP6, SPAG16, SPATA18, SPCS2, SPINK5, SPN, SPOCD1, SPP1, SPRY4, SPTB, SPTLC3, SPX, SRD5A1, SSBP2, ST3GAL4, ST3GAL6, ST6GALNAC4, STMN2, STX12, STX6, SULF1, SULF2, SUSD6, SVEP1,
SYNGR3, SYNJ1, SYNPO2, SYNPO2L, SYT1, SYT4, SYT7, TAFA2, TAFA4, TAGLN3, TARS1, TBC1D22B, TBC1D5, TBCEL, TBX2, TCEA3, TECRL, TENT5A, TEX2, TFPI2, TFRC, TGFBR2, TGFBR3, THNSL2, THSD4,
THSD7A, TIMP2, TIPE1, TLCD5, TLR2, TLR4, TM4SF1, TM7SF3, TMEM120B, TMEM135, TMEM151A, TMEM164, TMEM245, TMEM35A, TMEM41B, TMEM64, TMEM67, TMEM71, TMEM87B, TMOD1, TMOD2, TNFRSF10A, TNFRSF10B, TNFRSF10C, TNFRSF10D,
TNFRSF21, TNFSF4, TNK1, TNMD, TNNI3, TOP2A, TOR4A, TOX, TP53I11, TP53INP2, TPRG1L, TPX2, TRABD2B, TRAF3, TRH, TRIB2, TRIM47, TRIP13, TRMT9B, TRNP1, TROAP, TSN, TSNAX, TTC5, TTK,
TTN, TUB, TUFT1, TUSC3, TXNRD3, TYRO3, UAP1, UAP1L1, UBE2C, UBE2E2, UBE2J1, UCP2, UEVLD, ULK1, UNC13D, UNC5C, UNG, UPP1, UQCR10, UQCRB, VPS54, WDFY1, WDPCP, WDR62, WWC2,
WWTR1, XPO4, XPR1, XYLT1, YIPF6, YOD1, ZC3HAV1L, ZDBF2, ZDHHC20, ZFHX2, ZFPM1, ZNF106, ZNF217, ZNF280D, ZNF354A, ZNF385A, ZNF385B, ZNF664, ZNF804A, ZSCAN29
